Organism: Mus musculus
Source: TFLink, small- and large-scale evidence

Targets (1):
- Nelfcd (negative elongation factor complex member C/D, Th1l)

Transcription factor: Havcr2 (hepatitis A virus cellular receptor 2)
